Organism: Mus musculus
Source: MSigDB 2026.2.Mm, GO biological process

Members (14):
Dtnbp1 Cav2 Gabrb3 Alk Palm Drd3 Vps35 Rgs4 Prkcb Lrrk2 Drd2 Rgs8 Prkca Prmt5

Gene set: GOBP_REGULATION_OF_DOPAMINE_RECEPTOR_SIGNALING_PATHWAY
regulation of dopamine receptor signaling pathway
Exact source: GO:0060159
